PD226080
Homo sapiens, Probes & Drugs

Targets (8):
- KDM4E (lysine demethylase 4E): biochemical pActivity 4.5
- MAPT (microtubule associated protein tau): biochemical pActivity 4.97
- NPC1 (NPC intracellular cholesterol transporter 1): biochemical pActivity 6.3
- NPSR1 (neuropeptide S receptor 1): biochemical pActivity 4.6
- PHKA2 (phosphorylase kinase regulatory subunit alpha 2): biochemical pActivity 4.85
- PKM (pyruvate kinase M1/2): biochemical pActivity 4.55
- RAB9A (RAB9A, member RAS oncogene family): biochemical pActivity 7.0
- RORC (RAR related orphan receptor C): biochemical pActivity 4.72
